Organism: Drosophila melanogaster
Source: FlyEnrichr library KEGG 2019
Set type: genes taking part in a curated pathway

Genes (66):
- ATPsynbetaL (ATP synthase, beta subunit-like)
- ATPsynGL (ATP synthase, subunit G-like)
- ATPsynO (ATP synthase, oligomycin sensitivity conferring protein)
- blw (bellwether)
- Cox10 (Cytochrome c oxidase assembly factor 10)
- Cox17 (Cytochrome c oxidase copper chaperone COX17)
- COX5A (Cytochrome c oxidase subunit 5A)
- COX5BL (Cytochrome c oxidase subunit 5B-like)
- COX6AL (Cytochrome c oxidase subunit 6A-like)
- COX6AL2 (Cytochrome c oxidase subunit 6A-like 2)
- COX6B (Cytochrome c oxidase subunit 6B)
- COX7A (Cytochrome c oxidase subunit 7A)
- COX7C (Cytochrome c oxidase subunit 7C)
- COX7CL (Cytochrome c oxidase subunit 7C-like)
- Cyt-c1L (Cytochrome c1-like)
- mt:CoI (mitochondrial Cytochrome c oxidase subunit I)
- mt:CoII (mitochondrial Cytochrome c oxidase subunit II)
- mt:Cyt-b (mitochondrial Cytochrome b)
- mt:ND4L (mitochondrial NADH-ubiquinone oxidoreductase chain 4L)
- ND-15 (NADH dehydrogenase (ubiquinone) 15 kDa subunit)
- ND-18 (NADH dehydrogenase (ubiquinone) 18 kDa subunit)
- ND-19 (NADH dehydrogenase (ubiquinone) 19 kDa subunit)
- ND-20 (NADH dehydrogenase (ubiquinone) 20 kDa subunit)
- ND-20L (NADH dehydrogenase (ubiquinone) 20 kDa subunit-like)
- ND-23 (NADH dehydrogenase (ubiquinone) 23 kDa subunit)
- ND-24 (NADH dehydrogenase (ubiquinone) 24 kDa subunit)
- ND-30 (NADH dehydrogenase (ubiquinone) 30 kDa subunit)
- ND-39 (NADH dehydrogenase (ubiquinone) 39 kDa subunit)
- ND-42 (NADH dehydrogenase (ubiquinone) 42 kDa subunit)
- ND-AGGG (NADH dehydrogenase (ubiquinone) AGGG subunit)
- ND-B12 (NADH dehydrogenase (ubiquinone) B12 subunit)
- ND-B14 (NADH dehydrogenase (ubiquinone) B14 subunit)
- ND-B14.5A (NADH dehydrogenase (ubiquinone) B14.5 A subunit)
- ND-B14.5AL (NADH dehydrogenase (ubiquinone) B14.5 A subunit-like)
- ND-B14.5B (NADH dehydrogenase (ubiquinone) B14.5 B subunit)
- ND-B15 (NADH dehydrogenase (ubiquinone) B15 subunit)
- ND-B17 (NADH dehydrogenase (ubiquinone) B17 subunit)
- ND-B17.2 (NADH dehydrogenase (ubiquinone) B17.2 subunit)
- ND-B18 (NADH dehydrogenase (ubiquinone) B18 subunit)
- ND-B8 (NADH dehydrogenase (ubiquinone) B8 subunit)
- ND-PDSW (NADH dehydrogenase (ubiquinone) PDSW subunit)
- ND-SGDH (NADH dehydrogenase (ubiquinone) SGDH subunit)
- SdhCL (Succinate dehydrogenase, subunit C-like)
- UQCR-11 (Ubiquinol-cytochrome c reductase 11 kDa subunit)
- UQCR-14 (Ubiquinol-cytochrome c reductase 14 kDa subunit)
- UQCR-Q (Ubiquinol-cytochrome c reductase ubiquinone-binding protein)
- Vha100-2 (Vacuolar H[+] ATPase 100kD subunit 2)
- Vha100-3 (Vacuolar H[+] ATPase 100kD subunit 3)
- Vha13 (Vacuolar H[+] ATPase 13kD subunit)
- Vha16-1 (Vacuolar H[+] ATPase 16kD subunit 1)
- Vha16-2 (Vacuolar H[+] ATPase 16kD subunit 2)
- Vha16-3 (Vacuolar H[+] ATPase 16kD subunit 3)
- Vha16-4 (Vacuolar H[+] ATPase 16kD subunit 4)
- Vha16-5 (Vacuolar H[+] ATPase 16kD subunit 5)
- Vha26 (Vacuolar H[+]-ATPase 26kD subunit)
- Vha36-1 (Vacuolar H[+] ATPase 36kD subunit 1)
- Vha36-2 (Vacuolar H[+] ATPase 36kD subunit 2)
- Vha36-3 (Vacuolar H[+] ATPase 36kD subunit 3)
- VhaAC45 (Vacuolar H[+] ATPase AC45 accessory subunit)
- VhaM9.7-a (Vacuolar H[+] ATPase M9.7 subunit a)
- VhaM9.7-b (Vacuolar H[+] ATPase M9.7 subunit b)
- VhaM9.7-c (Vacuolar H[+] ATPase M9.7 subunit c)
- VhaM9.7-d (Vacuolar H[+] ATPase M9.7 subunit d)
- VhaPPA1-1 (Vacuolar H[+] ATPase PPA1 subunit 1)
- VhaPPA1-2 (Vacuolar H[+] ATPase PPA1 subunit 2)
- VhaSFD (Vacuolar H[+]-ATPase SFD subunit)

Gene list: ND-MNLL
